Organism: Rattus norvegicus
Source: Alliance of Genome Resources disease annotations
Evidence codes: IEA electronic annotation

Associated genes (1):
- Nexmif (neurite extension and migration factor): implicated via orthology, IEA based on NEXMIF (Hsa), Nexmif (Mmu)

Disease: non-syndromic X-linked intellectual disability 98
A non-syndromic X-linked intellectual disability characterized by delayed psychomotor development, poor speech, behavioral abnormalities, poor overall growth, dysmorphic facial features, and often early-onset seizures, with males generally more severely affected than females that has material basis in heterozygous or hemizygous mutation in NEXMIF on chromosome Xq13.3.
Identifier: DOID:0112044
Synonyms: MRX98; NEXMIF-RELATED CONDITION; XLID98; X-linked intellectual developmental disorder 98; X-LINKED INTELLECTUAL DISABILITY, CANTAGREL TYPE; X-linked mental retardation 98
Parent terms: is a non-syndromic X-linked intellectual disability; is a X-linked dominant disease
